# regulation of postsynaptic neurotransmitter receptor diffusion trapping

Organism: Macaca mulatta
Source: Gene Ontology annotations
Aspect: biological process
Evidence codes: IEA electronic annotation

Any process that modulates the frequency, rate or extent of postsynaptic neurotransmitter receptor diffusion trapping.

Genes annotated directly (1):
- RDX (radixin): involved in, IEA

Identifier: GO:0150054
Parent terms: is a regulation of cellular localization; is a regulation of biological quality; is a regulation of receptor localization to synapse
Regulates: regulates postsynaptic neurotransmitter receptor diffusion trapping
